Organism: Rattus norvegicus
Source: Rat Genome Database behavior ontology annotations
Evidence codes: IEP expression pattern

Genes annotated directly (1):
- Fga (fibrinogen alpha chain): IEP PMID:24855564

Behavior: memory behavior
Identifier: NBO:0000170
Parent terms: is a learning and/or memory behavior
